Organism: Homo sapiens
Source: Enrichr library Reactome 2022
Set type: genes taking part in a curated pathway
Resource: https://reactome.org/download-data

Genes (106):
TAF10 KAT5 ENY2 H2AC12 OGT H2AC14 EP300 H2AC21 ING4 TADA2A H2BC13 TADA2B SUPT3H H2BC12 H2BC1 KANSL1 H4C15 H2BC14 ELP5 H2AC19 RUVBL1 TAF6L YEATS2 H2BC4 H2BC26
SGF29 YEATS4 H2BC17 NCOA1 ING5 EPC1 TRRAP SUPT7L ELP6 KANSL2 NCOA2 MORF4L1 SAP130 ING3 KAT2B TAF5L MSL1 BRD1 GDNF ZZZ3 DMAP1 MSL2 H3C13 H2BC9 BRPF3
TAF12 EP400 WDR5 KAT6B ACTL6A HCFC1 H2AC20 H2AC7 H2BC18 H2BC5 H2BC11 H2AC6 ATXN7L3 RUVBL2 VPS72 CLOCK KAT2A PAX3 TADA1 KAT14 H2BC21 MRGBP KAT8 CREBBP TAF9
JADE2 MCRS1 ATXN7 H2AC11 DR1 KANSL3 KAT6A POTEF ELP2 H2AC4 MEAF6 H3C7 JADE3 H2BC15 HAT1 RBBP7 KAT7 USP22 TADA3 JADE1 MSL3 MORF4L2 ELP3 PHF20 H2BC3
SUPT20H BRD8 H2AC25 MBIP KDELR2 H2AC1

Set: HATs Acetylate Histones R-HSA-3214847
